Organism: Drosophila melanogaster
Source: Gene Ontology annotations
Aspect: biological process
Evidence codes: TAS traceable author statement

Genes annotated directly (2):
- bab1 (bric a brac 1): involved in, TAS PMID:12350340
- dsx (doublesex): involved in, TAS PMID:12350340

Further genes annotated to more specific terms (1):
S6kII

GO term: negative regulation of developmental pigmentation
Any process that decreases the frequency, rate or extent of the developmental process that results in the deposition of coloring matter in an organism.
Identifier: GO:0048086
Synonyms: down regulation of developmental pigmentation; down-regulation of developmental pigmentation; downregulation of developmental pigmentation
Parent terms: is a regulation of developmental pigmentation; is a negative regulation of biological process
Regulates: negatively regulates developmental pigmentation
Child terms with annotated genes: negative regulation of male pigmentation (1); negative regulation of pigment cell differentiation (1)
